Gene set: Tricho-dento-osseous syndrome
Species: Homo sapiens
Database: Enrichr library Rare Diseases AutoRIF Gene Lists
Set type: genes associated with a disease
Resource: https://amp.pharm.mssm.edu/geneshot/

Genes (32):
- ABO (ABO, alpha 1-3-N-acetylgalactosaminyltransferase and alpha 1-3-galactosyltransferase)
- AMELX (amelogenin X-linked)
- CACNA1G (calcium voltage-gated channel subunit alpha1 G)
- CCK (cholecystokinin)
- CIC (capicua transcriptional repressor)
- COL1A1 (collagen type I alpha 1 chain)
- DLX3 (distal-less homeobox 3)
- DLX4 (distal-less homeobox 4)
- DLX5 (distal-less homeobox 5)
- DSPP (dentin sialophosphoprotein)
- ENAM (enamelin)
- GCM1 (GCM transcription factor 1)
- GIP (gastric inhibitory polypeptide)
- GNGT2 (G protein subunit gamma transducin 2)
- HP (haptoglobin)
- IHH (Indian hedgehog signaling molecule)
- KLK4 (kallikrein related peptidase 4)
- LEMD3 (LEM domain containing 3)
- MSX2 (msh homeobox 2)
- NES (nestin)
- NFATC1 (nuclear factor of activated T cells 1)
- NGFR (nerve growth factor receptor)
- NOMO1 (NODAL modulator 1)
- ODAM (odontogenic, ameloblast associated)
- PDK2 (pyruvate dehydrogenase kinase 2)
- PGF (placental growth factor)
- PHB1 (prohibitin 1)
- RUNX2 (RUNX family transcription factor 2)
- TG (thyroglobulin)
- TP63 (tumor protein p63)
- TRIO (trio Rho guanine nucleotide exchange factor)
- VWF (von Willebrand factor)
